KDM7A-DT
Homo sapiens, Enrichr library lncHUB lncRNA Co-Expression

Set type: genes whose expression correlates most with the named gene across public RNA-seq samples
Resource: https://amp.pharm.mssm.edu/lnchub/

Genes (100):
GSKIP, SLC26A6, KDM7A, GPR15LG, MDH2, LIPM, EPCAM, PTK6, KCTD5, SPMIP10, SMAGP, SLC25A5, RAET1L, TMEM45B, GUCY2C, SACK1G, PERP, EIF6, LAD1, HEPH, FUT5, EPS8L3, VIL1, IL22RA1, FAM3D,
KRT6B, GJB3, RNF43, PGAM5, DTX2, TUBA4A, PPIAL4G, CDH17, SH3RF2, OVOL1, UCHL3, SPRR1B, EIF2S2, GPX2, LY6G6D, ETS2, ANKRD40CL, LGALS4, PRELID3B, TXN, CDX1, PKP3, PDSS1, GPA33, CDCA7,
RPIA, SLC35E4, CDX2, LRATD1, POF1B, FUT2, RAB25, FASTKD4, TRABD2A, CDK8, ZNF57, ETHE1, CCL24, NOXO1, SULT2B1, IMPDH1, LHFPL5, ZNF598, SLC52A2, ASCL2, ZNF575, PPIAL4C, FUT3, KRT6C, FBXL6,
B3GNT8, OTUB2, ST14, NOX1, ATP10B, CEACAM5, NIP7, TGIF2-RAB5IF, DKC1, CKMT1A, RAB5IF, GPR35, R3HDML, SFN, TMEM54, ANKRD22, ADORA2B, PMM2, ATP2C2, FERMT1, PSMD7, EFNA3, DSC2, PSMA7, CKMT1B
